positive regulation of erythrocyte differentiation (GO:0045648)
Mus musculus, miEAA, GO Annotations indirect mature

microRNAs (117):
- mmu-miR-466d-3p
- mmu-miR-23a-3p
- mmu-miR-466a-3p
- mmu-miR-124-3p
- mmu-miR-691
- mmu-miR-503-5p
- mmu-miR-1197-3p
- mmu-miR-148b-3p
- mmu-miR-101a-3p
- mmu-miR-362-3p
- mmu-miR-362-5p
- mmu-miR-222-3p
- mmu-miR-200b-3p
- mmu-miR-181a-5p
- mmu-miR-20a-5p
- mmu-miR-344f-5p
- mmu-miR-136-5p
- mmu-miR-30a-5p
- mmu-miR-106b-5p
- mmu-miR-24-3p
- mmu-miR-297a-5p
- mmu-miR-106a-5p
- mmu-miR-125b-5p
- mmu-miR-126a-3p
- mmu-miR-3102-3p
- mmu-miR-425-5p
- mmu-miR-107-3p
- mmu-miR-1960
- mmu-miR-875-3p
- mmu-miR-1192
- mmu-miR-466p-3p
- mmu-miR-669f-3p
- mmu-miR-26a-5p
- mmu-miR-29b-3p
- mmu-miR-3074-5p
- mmu-miR-132-3p
- mmu-miR-31-5p
- mmu-miR-342-3p
- mmu-miR-290a-5p
- mmu-miR-152-3p
- mmu-miR-351-5p
- mmu-miR-466e-3p
- mmu-miR-9-5p
- mmu-miR-344e-3p
- mmu-miR-146a-5p
- mmu-miR-339-5p
- mmu-miR-30e-5p
- mmu-miR-466b-3p
- mmu-miR-541-5p
- mmu-miR-495-3p
- mmu-miR-17-3p
- mmu-miR-466n-3p
- mmu-miR-292a-5p
- mmu-miR-148a-3p
- mmu-miR-200c-3p
- mmu-miR-466m-3p
- mmu-miR-1195
- mmu-miR-344-3p
- mmu-miR-3065-5p
- mmu-miR-3082-3p
- mmu-miR-5101
- mmu-miR-223-3p
- mmu-miR-324-3p
- mmu-miR-3089-5p
- mmu-miR-377-3p
- mmu-miR-149-5p
- mmu-miR-1930-5p
- mmu-miR-875-5p
- mmu-miR-466c-3p
- mmu-miR-199a-5p
- mmu-miR-206-3p
- mmu-miR-1a-3p
- mmu-let-7b-5p
- mmu-miR-3086-3p
- mmu-miR-190a-5p
- mmu-miR-410-3p
- mmu-miR-17-5p
- mmu-miR-344c-3p
- mmu-miR-182-5p
- mmu-miR-129-5p
- mmu-miR-19b-3p
- mmu-miR-669m-3p
- mmu-miR-7b-5p
- mmu-miR-301b-3p
- mmu-miR-126a-5p
- mmu-miR-93-5p
- mmu-miR-466i-3p
- mmu-miR-101b-3p
- mmu-miR-1b-5p
- mmu-miR-212-3p
- mmu-miR-467g
- mmu-miR-5116
- mmu-miR-141-3p
- mmu-miR-5098
- mmu-miR-297b-3p
- mmu-miR-298-5p
- mmu-miR-125a-5p
- mmu-miR-709
- mmu-miR-1929-5p
- mmu-miR-326-3p
- mmu-miR-340-5p
- mmu-miR-98-5p
- mmu-miR-467f
- mmu-miR-210-3p
- mmu-miR-1264-3p
- mmu-miR-466o-3p
- mmu-miR-144-3p
- mmu-miR-34a-3p
- mmu-miR-329-3p
- mmu-miR-155-5p
- mmu-miR-466f-3p
- mmu-miR-376b-3p
- mmu-miR-20b-5p
- mmu-miR-1936
- mmu-miR-344d-3p
- mmu-miR-466l-3p
- mmu-miR-145a-5p
